Organism: Homo sapiens
Source: Alliance of Genome Resources disease annotations
Further genes annotated only to more specific terms: 327
Evidence codes: IAGP association of genotype and phenotype; IDA direct assay; IEA electronic annotation; IEP expression pattern; IMP mutant phenotype

Associated genes (249):
- ABCB1: marker via orthology, IEA based on Abcb1b (Rno)
- ACO1: marker via orthology, IEA based on Aco1 (Rno)
- ACVR2B: marker, IEP PMID:27957679
- ADA: marker via orthology, IEA based on Ada (Rno)
- ADAMTS1: marker via orthology, IEA based on Adamts1 (Rno)
- ADK: marker via orthology, IEA based on Adk (Rno)
- ADNP (activity dependent neuroprotector homeobox): implicated via orthology, IEA based on Adnp (Rno)
- ADORA1: marker via orthology, IEA based on Adora1 (Rno)
- AGER: marker via orthology, IEA based on Ager (Rno)
- AGTR2: implicated via orthology, IEA based on Agtr2 (Rno)
- AIF1 (allograft inflammatory factor 1): marker via orthology, IEA based on Aif1 (Rno)
- AIFM1: marker via orthology, IEA based on Aifm1 (Rno)
- AKAP1 (A-kinase anchoring protein 1): marker via orthology, IEA based on Akap1 (Rno)
- AKAP12: marker via orthology, IEA based on Akap12 (Rno)
- AKT1: marker via orthology, IEA based on Akt1 (Rno)
- ALOX15: marker via orthology, IEA based on Alox15 (Rno)
- ALOX5: implicated via orthology, IEA based on Alox5 (Rno)
- ANGPT1: implicated, IMP PMID:17637706
- ANGPT2: implicated via orthology, IEA based on Angpt2 (Rno)
- ANXA1: implicated via orthology, IEA based on Anxa1 (Rno) | implicated, IDA PMID:1830327
- APAF1: marker via orthology, IEA based on Apaf1 (Rno)
- APEX1: marker via orthology, IEA based on Apex1 (Rno)
- APOE: marker via orthology, IEA based on Apoe (Rno)
- APP: marker via orthology, IEA based on App (Rno)
- AQP3: marker via orthology, IEA based on Aqp3 (Rno)
- AQP4: marker via orthology, IEA based on Aqp4 (Rno)
- AQP5: marker via orthology, IEA based on Aqp5 (Rno)
- AQP8: marker via orthology, IEA based on Aqp8 (Rno)
- BACE1 (beta-secretase 1): marker via orthology, IEA based on Bace1 (Rno)
- BAD: marker via orthology, IEA based on Bad (Rno)
- BAX: marker via orthology, IEA based on Bax (Rno)
- BCAN: marker via orthology, IEA based on Bcan (Rno)
- BCL2: implicated via orthology, IEA based on Bcl2 (Rno)
- BCL2L1: marker via orthology, IEA based on Bcl2l1 (Rno)
- BECN1 (beclin 1): marker via orthology, IEA based on Becn1 (Rno)
- BMAL1: marker via orthology, IEA based on Bmal1 (Rno)
- BMP4: marker via orthology, IEA based on Bmp4 (Rno)
- BMP6: marker via orthology, IEA based on Bmp6 (Rno)
- BNIP3L: marker via orthology, IEA based on Bnip3l (Rno)
- BTG2: marker via orthology, IEA based on Btg2 (Rno)
- C3: marker via orthology, IEA based on C3 (Rno)
- CARD16 (caspase recruitment domain family member 16): marker via orthology, IEA based on Casp1 (Rno)
- CASP1: marker via orthology, IEA based on Casp1 (Rno)
- CASP12: marker via orthology, IEA based on Casp12 (Rno)
- CASP3 (caspase 3): implicated via orthology, IEA based on Casp3 (Rno)
- CASP6: marker via orthology, IEA based on Casp6 (Rno)
- CASP8: marker via orthology, IEA based on Casp8 (Rno)
- CASP9 (caspase 9): marker via orthology, IEA based on Casp9 (Rno)
- CAST: implicated via orthology, IEA based on Cast (Rno)
- CAT: implicated via orthology, IEA based on Cat (Rno) | implicated, IDA PMID:21978706
- CAV1: marker via orthology, IEA based on Cav1 (Rno)
- CCL2: marker via orthology, IEA based on Ccl2 (Rno)
- CCL20 (C-C motif chemokine ligand 20): marker via orthology, IEA based on Ccl20 (Rno)
- CCR2: marker via orthology, IEA based on Ccr2 (Rno)
- CCR5 (C-C motif chemokine receptor 5): marker via orthology, IEA based on Ccr5 (Rno)
- CDK5: implicated via orthology, IEA based on Cdk5 (Rno)
- CDK5R1: implicated via orthology, IEA based on Cdk5r1 (Rno)
- CITED2: marker via orthology, IEA based on Cited2 (Rno)
- CLOCK: marker via orthology, IEA based on Clock (Rno)
- CLU: marker via orthology, IEA based on Clu (Rno)
- CNP: marker via orthology, IEA based on Cnp (Rno)
- CP: marker via orthology, IEA based on Cp (Rno)
- CREB1: marker via orthology, IEA based on Creb1 (Rno)
- CRH: marker via orthology, IEA based on Crh (Rno)
- CRP: implicated, IDA PMID:20220110
- CS: implicated via orthology, IEA based on Cs (Rno)
- CSF1R: implicated via orthology, IEA based on Csf1r (Rno) | marker via orthology, IEA based on Csf1r (Rno)
- CSF2RB: marker via orthology, IEA based on Csf2rb (Rno)
- CSF3: implicated, IDA PMID:18832793
- CSPG4 (chondroitin sulfate proteoglycan 4): marker via orthology, IEA based on Cspg4 (Rno)
- CST3: marker, IEP PMID:18261165
- CTSB: marker via orthology, IEA based on Ctsb (Rno)
- CTSC: marker via orthology, IEA based on Ctsc (Rno)
- CTSL: marker via orthology, IEA based on Ctsl (Rno)
- CTSV: marker via orthology, IEA based on Ctsl (Rno)
- CXCL10: marker via orthology, IEA based on Cxcl10 (Rno)
- CXCL12: marker via orthology, IEA based on Cxcl12 (Rno)
- CXCR3: marker via orthology, IEA based on Cxcr3 (Rno)
- DAG1: marker via orthology, IEA based on Dag1 (Rno)
- DAXX: implicated via orthology, IEA based on Daxx (Rno)
- DBH: marker via orthology, IEA based on Dbh (Rno)
- DDIT3: marker via orthology, IEA based on Ddit3 (Rno)
- DNMT3A: marker via orthology, IEA based on Dnmt3a (Rno)
- DPYSL2: marker via orthology, IEA based on Dpysl2 (Rno)
- DRD2: marker via orthology, IEA based on Drd2 (Rno)
- DUSP6: marker via orthology, IEA based on Dusp6 (Rno)
- EDN1: marker via orthology, IEA based on Edn1 (Rno)
- EGR1: marker via orthology, IEA based on Egr1 (Rno)
- EIF2S1: implicated via orthology, IEA based on Eif2s1 (Rno)
- ENDOG: marker via orthology, IEA based on Endog (Rno)
- EPHA4 (EPH receptor A4): marker via orthology, IEA based on Epha4 (Rno)
- EPO: marker via orthology, IEA based on Epo (Rno) | implicated, IDA PMID:22156696
- EPOR: marker via orthology, IEA based on Epor (Rno)
- ERO1A: marker via orthology, IEA based on Ero1a (Rno)
- ESR2: marker via orthology, IEA based on Esr2 (Rno)
- F2R: marker via orthology, IEA based on F2r (Rno)
- FADD: marker via orthology, IEA based on Fadd (Rno)
- FAS: marker via orthology, IEA based on Fas (Rno)
- FASLG: marker via orthology, IEA based on Faslg (Rno)
- FGA: implicated via orthology, IEA based on Fga (Rno)
- FGF1: implicated via orthology, IEA based on Fgf1 (Rno) | implicated, IMP PMID:16635575
- FOS: marker via orthology, IEA based on Fos (Rno)
- FOXO3 (forkhead box O3): marker via orthology, IEA based on Foxo3 (Rno)
- FST: marker via orthology, IEA based on Fst (Rno)
- FTH1: marker via orthology, IEA based on Fth1 (Rno)
- GAL: marker via orthology, IEA based on Gal (Rno)
- GC: marker via orthology, IEA based on Gc (Rno)
- GFRA1: marker via orthology, IEA based on Gfra1 (Rno)
- GHR: marker via orthology, IEA based on Ghr (Rno)
- GJA1: marker via orthology, IEA based on Gja1 (Rno)
- GLUD1: marker via orthology, IEA based on Glud1 (Rno)
- GLUD2: marker via orthology, IEA based on Glud1 (Rno)
- GRIA1: implicated via orthology, IEA based on Gria1 (Mmu)
- GRIN1: marker via orthology, IEA based on Grin1 (Rno)
- GRIN2A: marker via orthology, IEA based on Grin2a (Rno)
- GRIN2B: marker via orthology, IEA based on Grin2b (Rno)
- GRIN3A: marker via orthology, IEA based on Grin3a (Rno)
- GSN: marker, IEP PMID:29466895
- GSTP1: implicated via orthology, IEA based on Gstp1 (Rno)
- HCN1 (hyperpolarization activated cyclic nucleotide gated potassium channel 1): marker via orthology, IEA based on Hcn1 (Rno)
- HCN2: marker via orthology, IEA based on Hcn2 (Rno)
- HDAC3: marker via orthology, IEA based on Hdac3 (Rno)
- HIF1A: marker via orthology, IEA based on Hif1a (Rno)
- HMOX1: marker via orthology, IEA based on Hmox1 (Rno)
- HSP90AA1 (heat shock protein 90 alpha family class A member 1): marker, IEP PMID:33008433
- HSPA1A: marker via orthology, IEA based on Hspa1b (Rno)
- HSPA1B: implicated via orthology, IEA based on Hspa1a (Rno)
- HSPA8: marker via orthology, IEA based on Hspa8 (Rno)
- HSPA9: marker via orthology, IEA based on Hspa9 (Rno)
- IGF1: implicated, IMP PMID:19332057; IDA PMID:11672597 | implicated via orthology, IEA based on Igf1 (Rno)
- IGF2 (insulin like growth factor 2): marker, IEP PMID:16787587
- IGFBP3: marker via orthology, IEA based on Igfbp3 (Rno)
- IL17A: marker via orthology, IEA based on Il17a (Rno) | marker, IEP PMID:16305645
- IL18: marker via orthology, IEA based on Il18 (Rno)
- IL1B: marker via orthology, IEA based on Il1b (Rno)
- IL6: implicated, IAGP PMID:22117975
- IL6ST (interleukin 6 cytokine family signal transducer): marker via orthology, IEA based on Il6st (Rno)
- INHBA (inhibin subunit beta A): marker, IEP PMID:27957679 | implicated, IMP PMID:10415398 | marker via orthology, IEA based on Inhba (Rno)
- IRAK1: marker via orthology, IEA based on Irak1 (Rno)
- IRAK4: marker via orthology, IEA based on Irak4 (Rno)
- IREB2: marker via orthology, IEA based on Ireb2 (Rno)
- ITGAM: marker via orthology, IEA based on Itgam (Rno)
- KCNK10: marker via orthology, IEA based on Kcnk10 (Rno)
- KCNK2: marker via orthology, IEA based on Kcnk2 (Rno)
- KDR: implicated via orthology, IEA based on Kdr (Rno)
- LGALS3: marker via orthology, IEA based on Lgals3 (Rno)
- LIF (LIF interleukin 6 family cytokine): marker via orthology, IEA based on Lif (Rno)
- LONP1: implicated via orthology, IEA based on Lonp1 (Rno)
- MAP1LC3A: marker via orthology, IEA based on Map1lc3a (Rno)
- MAP2: marker via orthology, IEA based on Map2 (Rno)
- MAP3K5: marker via orthology, IEA based on Map3k5 (Rno)
- MAP3K7 (mitogen-activated protein kinase kinase kinase 7): marker via orthology, IEA based on Map3k7 (Rno)
- MAPK8: implicated via orthology, IEA based on Mapk8 (Rno)
- MAPT: implicated via orthology, IEA based on Mapt (Rno)
- MBD2: marker via orthology, IEA based on Mbd2 (Rno)
- MBP: marker via orthology, IEA based on Mbp (Rno)
- MCM2: marker via orthology, IEA based on Mcm2 (Rno)
- MDH2: implicated via orthology, IEA based on Mdh2 (Rno)
- MDK: implicated, IDA PMID:12127679
- MIR140: marker, IEP PMID:34331407
- MIR210: implicated via orthology, IEA based on Mir210 (Rno) | marker, IEP PMID:29568675
- MIR223: implicated via orthology, IEA based on Mir223 (Rno)
- MIR374A (microRNA 374a): marker, IEP PMID:29568675
- MMP13: implicated via orthology, IEA based on Mmp13 (Rno)
- MMP14: marker via orthology, IEA based on Mmp14 (Rno)
- MMP2: marker via orthology, IEA based on Mmp2 (Rno)
- MMP3: marker via orthology, IEA based on Mmp3 (Rno)
- MMP9: implicated via orthology, IEA based on Mmp9 (Rno)
- MPO: marker via orthology, IEA based on Mpo (Rno)
- MSI1: marker via orthology, IEA based on Msi1 (Rno)
- NAGLU: marker via orthology, IEA based on Naglu (Rno)
- NAIP: marker via orthology, IEA based on Naip6 (Rno)
- NES (nestin): marker via orthology, IEA based on Nes (Rno)
- NOS1: implicated via orthology, IEA based on Nos1 (Rno)
- NOS3: implicated via orthology, IEA based on Nos3 (Rno)
- NOTCH3: implicated via orthology, IEA based on Notch3 (Rno)
- NOX1: implicated via orthology, IEA based on Nox1 (Rno)
- NPTXR: marker via orthology, IEA based on Nptxr (Rno)
- NR3C1: marker via orthology, IEA based on Nr3c1 (Rno)
- NRF1: marker via orthology, IEA based on Nrf1 (Rno)
- NTRK1: marker via orthology, IEA based on Ntrk1 (Rno)
- OAZ1: marker via orthology, IEA based on Oaz1 (Rno)
- OPRM1 (opioid receptor mu 1): marker via orthology, IEA based on Oprm1 (Rno)
- PAK1: marker via orthology, IEA based on Pak1 (Rno)
- PCNA: marker via orthology, IEA based on Pcna (Rno)
- PDGFB: marker via orthology, IEA based on Pdgfb (Rno)
- PGF: implicated, IMP PMID:16901914
- PLA2G4A: marker via orthology, IEA based on Pla2g4a (Rno)
- PLAT: marker via orthology, IEA based on Plat (Rno)
- PLAU: marker via orthology, IEA based on Plau (Rno)
- PPBP (pro-platelet basic protein): marker, IEP PMID:26307429
- PPP1R15A: marker via orthology, IEA based on Ppp1r15a (Rno)
- PPP1R1B: marker via orthology, IEA based on Ppp1r1b (Rno)
- PRKACA: marker via orthology, IEA based on Prkaca (Rno)
- PRKACB: marker via orthology, IEA based on Prkacb (Rno)
- PRKCA: marker via orthology, IEA based on Prkca (Rno)
- PRKCD: implicated via orthology, IEA based on Prkcd (Rno)
- PRKDC (protein kinase, DNA-activated, catalytic subunit): implicated via orthology, IEA based on Prkdc (Rno)
- PROZ: implicated, IAGP PMID:14671240
- PTGIS: implicated via orthology, IEA based on Ptgis (Rno)
- PTGS1 (prostaglandin-endoperoxide synthase 1): marker, IEP PMID:10867793
- PTGS2: implicated via orthology, IEA based on Ptgs2 (Rno)
- PTK2B: implicated via orthology, IEA based on Ptk2b (Rno)
- PTPN5: marker via orthology, IEA based on Ptpn5 (Rno)
- PTPRZ1: marker via orthology, IEA based on Ptprz1 (Rno)
- RET: marker via orthology, IEA based on Ret (Rno)
- RNF146: marker via orthology, IEA based on Rnf146 (Rno)
- ROBO1: implicated via orthology, IEA based on Robo1 (Rno)
- S100B: marker via orthology, IEA based on S100b (Rno) | marker, IEP PMID:14707571; IEP PMID:29568675
- SCN5A: marker via orthology, IEA based on Scn5a (Rno)
- SELE: implicated, IDA PMID:19107136
- SERPINE1: implicated, IDA PMID:19587273 | implicated via orthology, IEA based on Serpine1 (Rno)
- SLC11A2: marker via orthology, IEA based on Slc11a2 (Rno)
- SLC29A1: implicated via orthology, IEA based on Slc29a1 (Rno)
- SLC6A1: implicated via orthology, IEA based on Slc6a1 (Rno)
- SLC8A1: implicated via orthology, IEA based on Slc8a1 (Rno)
- SLC8A2 (solute carrier family 8 member A2): marker via orthology, IEA based on Slc8a2 (Rno)
- SLC8A3: marker via orthology, IEA based on Slc8a3 (Rno)
- SLC9A1: implicated via orthology, IEA based on Slc9a1 (Rno)
- SLIT2: marker via orthology, IEA based on Slit2 (Rno)
- SOS1: implicated via orthology, IEA based on Sos1 (Rno)
- SPI1: marker via orthology, IEA based on Spi1 (Rno)
- SRC: implicated via orthology, IEA based on Src (Rno)
- SRGAP1 (SLIT-ROBO Rho GTPase activating protein 1): implicated via orthology, IEA based on Srgap1 (Rno)
- TEK: marker via orthology, IEA based on Tek (Rno)
- TF: implicated, IDA PMID:22736466
- TFAM: marker via orthology, IEA based on Tfam (Rno)
- TFRC: marker via orthology, IEA based on Tfrc (Rno)
- TGFB1: marker via orthology, IEA based on Tgfb1 (Rno)
- TH: marker via orthology, IEA based on Th (Rno)
- TJP1: marker via orthology, IEA based on Tjp1 (Rno)
- TLR2: marker via orthology, IEA based on Tlr2 (Rno)
- TLR4: marker via orthology, IEA based on Tlr4 (Rno)
- TNFRSF1A (TNF receptor superfamily member 1A): implicated via orthology, IEA based on Tnfrsf1a (Rno)
- TRPC6: marker via orthology, IEA based on Trpc6 (Rno)
- TTR: marker via orthology, IEA based on Ttr (Rno)
- TUBB: implicated via orthology, IEA based on TUB2 (Sce)
- TUBB1: implicated via orthology, IEA based on TUB2 (Sce)
- TUBB2A: implicated via orthology, IEA based on TUB2 (Sce)
- TUBB2B: implicated via orthology, IEA based on TUB2 (Sce)
- TUBB3: implicated via orthology, IEA based on TUB2 (Sce)
- TUBB4A: implicated via orthology, IEA based on TUB2 (Sce)
- TUBB4B: implicated via orthology, IEA based on TUB2 (Sce)
- TUBB6 (tubulin beta 6 class V): implicated via orthology, IEA based on TUB2 (Sce)
- TUBB8: implicated via orthology, IEA based on TUB2 (Sce)
- TUBB8B: implicated via orthology, IEA based on TUB2 (Sce)
- VIP: implicated via orthology, IEA based on Vip (Rno)
- YWHAB: marker via orthology, IEA based on Ywhab (Rno)
- ZEB2: marker via orthology, IEA based on Zeb2 (Rno)

Shown not to apply (3):
- NPPA (natriuretic peptide A): not implicated, IAGP PMID:11706124
- PLAT : not implicated, IAGP PMID:16179568
- TLR4 : not implicated, IAGP PMID:15258789

Disease: brain ischemia
An ischemia that is characterized by insufficient blood flow to the brain to meet metabolic demand.
Identifier: DOID:2316
Synonyms: brain ischemias; Cerebral Hypoperfusion; cerebral ischemia; Cerebral Ischemias; Ischaemic encephalopathy; ischemic encephalopathies
Parent terms: is a ischemia; is a cerebrovascular disease
Child terms with annotated genes: transient cerebral ischemia (230); brain infarction (261); Brain Hypoxia-Ischemia (1)
